Organism: Homo sapiens
Source: Rat Genome Database disease ontology annotations
Evidence codes: EXP inferred from experiment; IAGP association of genotype and phenotype

Genes annotated directly (1):
- SLC2A9 (solute carrier family 2 member 9): EXP from CTD; IAGP from ClinVar; IAGP from OMIM; 4 more

Disease: Renal Hypouricemia 2
Identifier: DOID:9007721
Synonyms: RHUC2; SLC2A9-RELATED CONDITION
Parent terms: is a Renal Hypouricemia
